microRNA set: positive regulation of interferon-beta production
Species: Homo sapiens
Database: miEAA, miRPathDB GO Biological process mature

microRNAs (2):
hsa-miR-146a-5p, hsa-miR-21-5p
